Disease: Currarino syndrome
Species: Drosophila melanogaster
Database: Alliance of Genome Resources disease annotations
Description: A syndrome characterized by anorectal malformations, a presacral mass, and partial sacral agenesis with intact first sacral vertebra that has material basis in heterozygous mutation in HLXB9 on chromosome 7q36.3.
Identifier: DOID:0111546
Synonyms: Currarino triad
Parent terms: is a autosomal dominant disease; is a syndrome; is a syringomyelia; is a Digestive System Abnormalities
Evidence codes: IEA electronic annotation

Associated genes (1):
- exex (extra-extra): implicated via orthology, IEA based on MNX1 (Hsa)
